Organism: Mus musculus
Source: Gene Ontology annotations
Aspect: biological process
Evidence codes: IMP mutant phenotype; ISO sequence orthology; ISS sequence or structural similarity

Genes annotated directly (2):
- Plcg2 (phospholipase C, gamma 2): acts upstream of or within, IMP PMID:15611229
- Asph (aspartate-beta-hydroxylase): involved in, ISO

Genes annotated directly: involved in, ISS; ISO (4):
Stim2, Cracr2a, Stim1, Stimate

GO term: activation of store-operated calcium channel activity
A process that initiates the activity of an inactive store-operated calcium channel.
Identifier: GO:0032237
Parent terms: is a positive regulation of store-operated calcium channel activity
